adult fifth abdominal nerve
Drosophila melanogaster, Alliance of Genome Resources curated wild-type expression

Nerve that branches from the abdominal nerve trunk further posterior than the third and fourth abdominal nerves (Miller, 1950).

Identifier: FBbt:00004109
Synonyms: Ab5Nv; abdominal segment 5 nerve
Parent terms: is a adult abdominal segment nerve

Genes expressed here (1):
- Lk (Leucokinin): (adult stage, in situ reporter) PMID:19941006; (adult stage, immunohistochemistry) PMID:19941006
